folr3
Homo sapiens, Harmonizome dataset GeneRIF Biological Term Annotations

folate receptor 3 (gamma). This gene encodes a member of the folate receptor (FOLR) family, members of which have a high affinity for folic acid and for several reduced folic acid derivatives, and mediate delivery of 5-methyltetrahydrofolate to the interior of cells. This gene includes two polymorphic variants; the shorter one has two base deletion in the CDS, resulting in a truncated polypeptide, compared to the longer one. Both protein products are constitutively secreted in hematopoietic tissues and are potential serum marker for certain hematopoietic malignancies. The longer protein has a 71% and 79% sequence homology with the FOLR1 and FOLR2 proteins, respectively. [provided by RefSeq, Jul 2008] (NCBI Entrez Gene Database, 2352)

Set type: biological term
Association: gene-biological term associations from literature-supported statements describing functions of genes
Measurement: association by literature curation

Genes (3):
FOLR1, FOLR2, FOLR3
